GO term: intracellular potassium ion homeostasis
Species: Drosophila melanogaster
Database: Gene Ontology annotations
Description: A homeostatic process involved in the maintenance of a steady state level of potassium ions within a cell.
Identifier: GO:0030007
Synonyms: cellular potassium ion homeostasis
Parent terms: is a intracellular monoatomic cation homeostasis; is a potassium ion homeostasis
Aspect: biological process
Evidence codes: IBA biological aspect of ancestor

Genes annotated directly: involved in, IBA (8):
Atpalpha CG11703 CG33310 CG5250 JYalpha nrv1 nrv2 nrv3
